Drug targets in DrugBank (Homo sapiens), drug, status and target genes

6-AMINO-BENZO[DE]ISOQUINOLINE-1,3-DIONE (experimental): PARP1
A-620223 (experimental): PARP1
Carba-nicotinamide-adenine-dinucleotide (experimental): PARP1
Fluzoparib (status not stated): PARP1
Iniparib (status not stated): PARP1
NU1025 (experimental): PARP1
Nicaraven (status not stated): PARP1
Nicotinamide (approved): PARP1, BST1, SIRT5, LDHA
Niraparib (approved): PARP1, PARP2
N~2~,N~2~-DIMETHYL-N~1~-(6-OXO-5,6-DIHYDROPHENANTHRIDIN-2-YL)GLYCINAMIDE (experimental): PARP1, PARP3, PARP15, EEF2
Olaparib (approved): PARP1, AKR1C3, PARP3, PARP2
RB106 (experimental): PARP1
Rucaparib (approved): PARP1, PARP3, PARP2
Talazoparib (approved): PARP1, PARP2
Veliparib (status not stated): PARP1, PARP2
[2(R,S)-2-Sulfanylheptanoyl]-Phe-Ala (experimental): PARP1, MME
BMS-986141 (status not stated): PAWR
5-(hexahydro-2-oxo-1H-thieno[3,4-D]imidazol-6-yl)pentanal (experimental): PC
Biotin (approved, nutraceutical): PCCB, MCCC2, PCCA, PC, HLCS, ACACB, MCCC1, ACACA
Valine (approved, nutraceutical): PCCB, VARS1, BCAT1
1-(2-Fluorobenzyl)-3-Butyl-8-(N-Acetyl-4-Aminobenzyl)-Xanthine (experimental): PCK1
1-Allyl-3-Butyl-8-(N-Acetyl-4-Aminobenzyl)-Xanthine (experimental): PCK1
5'-Guanylylmethylenebisphosphonate (experimental): PCK1
Phosphoenolpyruvate (experimental): PCK1, ENO3
Acetylsalicylic acid (approved): PCNA, MAPK1, CCND1, HMGCR, CASP3, PTGS2, MYC, PTGS1, RPS6KA3, HSPA5, CASP1, AKR1C1, EDNRA, NEU1, TNFAIP6, PRKAA1, IKBKB, NFKBIA, TP53
Deoxycholic acid (approved): PCNA, NR1H4, EFL1, GPBAR1, GSTP1, GSTA1
Liothyronine (approved): PCNA, THRB, THRA
Alirocumab (approved): PCSK9
Evolocumab (approved): PCSK9
Inclisiran (approved): PCSK9
L-Dilinoleoyllecithin (experimental): PCTP
Palmitoyl-Linoleoyl Phosphatidylcholine (experimental): PCTP
CT-2584 (status not stated): PCYT1B
Sphingosine (experimental): PCYT1B, PVR, GLTP
AMP-224 (status not stated): PDCD1
Atezolizumab (approved): PDCD1, CD274
Budigalimab (status not stated): PDCD1
CT-011 (status not stated): PDCD1
Camrelizumab (status not stated): PDCD1, CD274
Cemiplimab (approved): PDCD1
